# CHOP-C/EBP complex

Organism: Canis lupus familiaris
Source: Gene Ontology annotations
Aspect: cellular component
Evidence codes: IBA biological aspect of ancestor; IEA electronic annotation

A heterodimeric protein complex that is composed of the transcription factor CHOP (GADD153) and a member of the C/EBP family of transcription factors.

Genes annotated directly (2):
- CEBPB (CCAAT enhancer binding protein beta): part of, IEA
- DDIT3 (DNA damage inducible transcript 3): part of, IBA; IEA

Identifier: GO:0036488
Synonyms: CHOP-C/EBP dimer; CHOP-C/EBP heterodimer; GADD153-C/EBP complex
Parent terms: is a RNA polymerase II transcription regulator complex
